Organism: Homo sapiens
Source: Harmonizome dataset Pathway Commons Protein-Protein Interactions
Set type: interacting protein
Association: protein-protein associations from low-throughput or high-throughput protein-protein interaction data
Measurement: association by data aggregation

Genes (142):
- PWP1 (PWP1 homolog, endonuclein)
- RPS27L (ribosomal protein S27 like)
- H4C6 (H4 clustered histone 6)
- DOK6 (docking protein 6)
- MRPS22 (mitochondrial ribosomal protein S22)
- ACTB (actin beta)
- RPL29 (ribosomal protein L29)
- UBN1 (ubinuclein 1)
- MYH7B (myosin heavy chain 7B)
- UBE2A (ubiquitin conjugating enzyme E2 A)
- MYLK2 (myosin light chain kinase 2)
- WNK4 (WNK lysine deficient protein kinase 4)
- VPS41 (VPS41 subunit of HOPS complex)
- ESR1 (estrogen receptor 1)
- PELP1 (proline, glutamate and leucine rich protein 1)
- RPL18A (ribosomal protein L18a)
- HNRNPCL1 (heterogeneous nuclear ribonucleoprotein C like 1)
- RFC2 (replication factor C subunit 2)
- LIMA1 (LIM domain and actin binding 1)
- LAMB1 (laminin subunit beta 1)
- MED4 (mediator complex subunit 4)
- MYH4 (myosin heavy chain 4)
- PTPN23 (protein tyrosine phosphatase non-receptor type 23)
- GTF3C3 (general transcription factor IIIC subunit 3)
- SPTBN2 (spectrin beta, non-erythrocytic 2)
- SPOUT1 (SPOUT domain containing methyltransferase 1)
- POLR1E (RNA polymerase I subunit E)
- RPL10A (ribosomal protein L10a)
- UBC (ubiquitin C)
- MYH14 (myosin heavy chain 14)
- RRP12 (ribosomal RNA processing 12 homolog)
- MYO1D (myosin ID)
- RPS4X (ribosomal protein S4 X-linked)
- MYL6 (myosin light chain 6)
- MYH7 (myosin heavy chain 7)
- GSN (gelsolin)
- CSE1L (chromosome segregation 1 like)
- MRPS15 (mitochondrial ribosomal protein S15)
- STAU1 (staufen double-stranded RNA binding protein 1)
- SMN2 (survival of motor neuron 2, centromeric)
- PKP3 (plakophilin 3)
- PSMD12 (proteasome 26S subunit, non-ATPase 12)
- RPS18 (ribosomal protein S18)
- DBN1 (drebrin 1)
- CWC15 (CWC15 spliceosome associated protein)
- EFTUD2 (elongation factor Tu GTP binding domain containing 2)
- RPL7 (ribosomal protein L7)
- ESR2 (estrogen receptor 2)
- SRRM2 (serine/arginine repetitive matrix 2)
- ZSWIM9 (zinc finger SWIM-type containing 9)
- RFC1 (replication factor C subunit 1)
- PURB (purine rich element binding protein B)
- LACTB (lactamase beta)
- NEBL (nebulette)
- NAT10 (N-acetyltransferase 10)
- GTF3C2 (general transcription factor IIIC subunit 2)
- RRP1B (ribosomal RNA processing 1B)
- HSPA8 (heat shock protein family A (Hsp70) member 8)
- TTC21B (tetratricopeptide repeat domain 21B)
- NEFH (neurofilament heavy chain)
- H2BC12L (H2B clustered histone 12 like)
- RPL36AL (ribosomal protein L36a like)
- DDX50 (DExD-box helicase 50)
- NOP56 (NOP56 ribonucleoprotein)
- RBM10 (RNA binding motif protein 10)
- ZFP91 (ZFP91 zinc finger protein, atypical E3 ubiquitin ligase)
- PPRC1 (PPARG related coactivator 1)
- FXR2 (FMR1 autosomal homolog 2)
- RBM14 (RNA binding motif protein 14)
- VMAC (vimentin type intermediate filament associated coiled-coil protein)
- RPL17 (ribosomal protein L17)
- LAS1L (LAS1 like ribosome biogenesis factor)
- RPLP0 (ribosomal protein lateral stalk subunit P0)
- MLLT1 (MLLT1 super elongation complex subunit)
- GCC2 (GRIP and coiled-coil domain containing 2)
- PIP (prolactin induced protein)
- COIL (coilin)
- ZC3H18 (zinc finger CCCH-type containing 18)
- NCOA3 (nuclear receptor coactivator 3)
- MYO1C (myosin IC)
- BCLAF1 (BCL2 associated transcription factor 1)
- POM121 (POM121 transmembrane nucleoporin)
- EXOSC4 (exosome component 4)
- SENP3 (SUMO specific peptidase 3)
- GTF3C4 (general transcription factor IIIC subunit 4)
- HSPA1B (heat shock protein family A (Hsp70) member 1B)
- RPS16 (ribosomal protein S16)
- BAZ1A (bromodomain adjacent to zinc finger domain 1A)
- RPL7A (ribosomal protein L7a)
- NRIP1 (nuclear receptor interacting protein 1)
- ZNF638 (zinc finger protein 638)
- WDR18 (WD repeat domain 18)
- LRRC59 (leucine rich repeat containing 59)
- RRP1 (ribosomal RNA processing 1)
- ZC3HAV1 (zinc finger CCCH-type containing, antiviral 1)
- MED17 (mediator complex subunit 17)
- RPS13 (ribosomal protein S13)
- UBE2B (ubiquitin conjugating enzyme E2 B)
- EXOSC10 (exosome component 10)
- FTSJ3 (FtsJ RNA 2'-O-methyltransferase 3)
- MYH13 (myosin heavy chain 13)
- MYBBP1A (MYB binding protein 1a)
- ZFR (zinc finger RNA binding protein)
- RPL23 (ribosomal protein L23)
- GNL3 (G protein nucleolar 3)
- EIF2A (eukaryotic translation initiation factor 2A)
- SEMG2 (semenogelin 2)
- RIMS2 (regulating synaptic membrane exocytosis 2)
- GTF3C5 (general transcription factor IIIC subunit 5)
- STK31 (serine/threonine kinase 31)
- UBA52 (ubiquitin A-52 residue ribosomal protein fusion product 1)
- DZIP3 (DAZ interacting zinc finger protein 3)
- HNRNPH2 (heterogeneous nuclear ribonucleoprotein H2)
- RPS3 (ribosomal protein S3)
- KANK2 (KN motif and ankyrin repeat domains 2)
- RPS26 (ribosomal protein S26)
- BAIAP2L1 (BAR/IMD domain containing adaptor protein 2 like 1)
- ZNF512B (zinc finger protein 512B)
- RBM28 (RNA binding motif protein 28)
- RFC4 (replication factor C subunit 4)
- ACSM2B (acyl-CoA synthetase medium chain family member 2B)
- MKI67 (marker of proliferation Ki-67)
- CNTRL (centriolin)
- NKRF (NFKB repressing factor)
- FMR1 (fragile X messenger ribonucleoprotein 1)
- SHROOM3 (shroom family member 3)
- MED1 (mediator complex subunit 1)
- RPS17 (ribosomal protein S17)
- CGN (cingulin)
- PTCD3 (pentatricopeptide repeat domain 3)
- MIDEAS (mitotic deacetylase associated SANT domain protein)
- RPS25 (ribosomal protein S25)
- SMARCA5 (SNF2 related chromatin remodeling ATPase 5)
- EPS15L1 (epidermal growth factor receptor pathway substrate 15 like 1)
- UBE2Z (ubiquitin conjugating enzyme E2 Z)
- NOLC1 (nucleolar and coiled-body phosphoprotein 1)
- RPS9 (ribosomal protein S9)
- SURF6 (surfeit 6)
- RPS11 (ribosomal protein S11)
- AKAP8 (A-kinase anchoring protein 8)
- PURA (purine rich element binding protein A)
- CPT1A (carnitine palmitoyltransferase 1A)

Gene list: UBR3
ubiquitin protein ligase E3 component n-recognin 3 (putative).  (NCBI Entrez Gene Database, 130507)
Link: http://www.ncbi.nlm.nih.gov/gene/130507
